Organism: Bos taurus
Source: Gene Ontology annotations
Aspect: biological process
Evidence codes: IBA biological aspect of ancestor; IEA electronic annotation; ISS sequence or structural similarity

Genes annotated directly (3):
- CYP11B1 (cytochrome P450, subfamily XI B, polypeptide 1): involved in, IBA; IEA
- CYP17A1 (cytochrome P450 family 17 subfamily A member 1): involved in, IEA
- STAR (steroidogenic acute regulatory protein): involved in, ISS

Genes annotated directly: involved in, IBA (5):
- CYP11A1 (cytochrome P450 family 11 subfamily A member 1)
- CYP21A2 (cytochrome P450 family 21 subfamily A member 2)
- F1MU47
- G3X6I9
- LOC787628 (cytochrome P450 11B1, mitochondrial)

GO term: glucocorticoid biosynthetic process
The chemical reactions and pathways resulting in the formation of glucocorticoids, hormonal C21 corticosteroids synthesized from cholesterol.
Identifier: GO:0006704
Synonyms: glucocorticoid anabolism; glucocorticoid biosynthesis; glucocorticoid formation; glucocorticoid synthesis
Parent terms: is a glucocorticoid metabolic process; is a steroid hormone biosynthetic process
